# mononuclear phagocyte

Organism: Homo sapiens
Source: Harmonizome dataset TISSUES Experimental Tissue Protein Expression Evidence Scores
Set type: tissue
Association: protein-tissue associations by integrating evidence from experimental studies
Measurement: association by data aggregation

Any cell of the monocyte-macrophage lineage, including macrophages, monocytes, and their precursors in the monocytic series. (BRENDA Tissue and Enzyme Source Ontology, BTO_0001433)

Genes (189):
DDI1, NRIP1, AHNAK, MYH9, MACF1, DYNC1H1, NUMA1, CLTC, TMSB4XP8, TMSB4X, FGL2, PGAM4, IER2, SRP14, NHERF4, JUNB, JUND, EEF2, RPL36A, ARHGDIB, TALDO1, TMA7, LAPTM5, RPL41, RPS15A,
CD14, NUP210L, RPLP1, RPLP2, CD74, PFDN5, KIF23, RPS3A, S100A4, EIF1, LGALS1, S100A8, S100A9, RPL39, RPL34, TGFBI, SH3BGRL3, HLA-DPB1, PGAM1, RPL27A, MYD88, TSC22D3, RPL30, RPL32, CAP1,
RPS13, RPL10A, RPS6, RPS7, USP48, SLC25A6, SELL, RPS27A, GPX1, LAMTOR1, CST3, RPS9, RPS8, SPTAN1, TYROBP, TPT1, DUSP1, SRGN, RPL23, RPL27, RPL24, RPL28, ARPC2, NFKBIA, ATP5PB,
SGK1, CD48, VIM, PTPRC, RPS18, RPS19, RPS14, RPS15, RPS16, HLA-DRA, RPL14, TRIR, FAU, A2M, TSPO, PLEKHA7, SAT1, RPL19, RPL11, RPL17, RPS11, LGALS3, S100A11, SNX32, COX6A1,
RPS29, RPS28, RPS21, RPS23, RPS25, RPS24, HCK, EEA1, OAZ1, RPL8, FTH1, RACK1, NOP53, KLF2, ITM2B, RPL5, RPL4, RPL6, RPL9, ANP32B, LTA4H, IFI30, RGS2, MNDA, ACTN1,
HLA-DMB, RPL18A, RPL17P9, BTG1, CALM2, YBX1, NCOA4, UBA52, EFHD2, FOS, RPL37A, DOCK2, PDAP1, RSF1, ITGB2, LYZ, CTSS, CFH, GRN, ANXA5, ANXA1, CHCHD2P9, EIF3F, EIF3E, EIF3A,
EIF3L, TOMM7, ATP6V0D1, PFN1, DDAH2, ZFP36, MYL6, GABARAP, COTL1, RPL37, C1orf35, RBFOX2, RHOA, CEBPD, EEF1B2, TKT, LONP1, H3-5, CLIC1, TXNIP, PSAP, B2M, CEBPB, CSTA, PLBD1,
S100A12, H3-3A, ATP5F1A, ATP5F1E, BRI3, ALDH2, UBC, UBB, DDX5, PRAM1, TMSB10, FCN1, CMTM6, S100A10
